GO term: placental growth factor receptor activity
Species: Canis lupus familiaris
Database: Gene Ontology annotations
Description: Combining with placental growth factor (PlGF) receptor ligand and transmitting the signal across the plasma membrane to initiate a change in cell activity.
Identifier: GO:0036332
Synonyms: placental growth factor-activated receptor activity; PlGF-activated receptor activity
Parent terms: is a transmembrane receptor protein tyrosine kinase activity
Aspect: molecular function
Evidence codes: IEA electronic annotation

Genes annotated directly (1):
- FLT1 (fms related receptor tyrosine kinase 1): enables, IEA
